Gene set: WNT7A
Species: Homo sapiens
Database: Harmonizome dataset Pathway Commons Protein-Protein Interactions
Description: wingless-type MMTV integration site family, member 7A. This gene is a member of the WNT gene family, which consists of structurally related genes that encode secreted signaling proteins. These proteins have been implicated in oncogenesis and in several developmental processes, including regulation of cell fate and patterning during embryogenesis. This gene is involved in the development of the anterior-posterior axis in the female reproductive tract, and also plays a critical role in uterine smooth muscle pattering and maintenance of adult uterine function. Mutations in this gene are associated with Fuhrmann and Al-Awadi/Raas-Rothschild/Schinzel phocomelia syndromes. [provided by RefSeq, Jul 2008] (NCBI Entrez Gene Database, 7476)
Link: http://www.ncbi.nlm.nih.gov/gene/7476
Set type: interacting protein
Association: protein-protein associations from low-throughput or high-throughput protein-protein interaction data
Measurement: association by data aggregation

Genes (38):
- GNB4 (G protein subunit beta 4)
- GNA15 (G protein subunit alpha 15)
- WIF1 (Wnt inhibitory factor 1)
- SFRP4 (secreted frizzled related protein 4)
- GNB1 (G protein subunit beta 1)
- GNG4 (G protein subunit gamma 4)
- ARR3 (arrestin 3)
- STRN4 (striatin 4)
- GNG3 (G protein subunit gamma 3)
- GNG10 (G protein subunit gamma 10)
- DACT1 (dishevelled binding antagonist of beta catenin 1)
- CTNNB1 (catenin beta 1)
- ARRB2 (arrestin beta 2)
- GNB3 (G protein subunit beta 3)
- DVL3 (dishevelled segment polarity protein 3)
- FZD5 (frizzled class receptor 5)
- GNG5 (G protein subunit gamma 5)
- TMED5 (transmembrane p24 trafficking protein 5)
- SFRP1 (secreted frizzled related protein 1)
- GNG7 (G protein subunit gamma 7)
- SFRP5 (secreted frizzled related protein 5)
- FZD9 (frizzled class receptor 9)
- SAG (S-antigen visual arrestin)
- GNG2 (G protein subunit gamma 2)
- GNG12 (G protein subunit gamma 12)
- CER1 (cerberus 1, DAN family BMP antagonist)
- DVL1 (dishevelled segment polarity protein 1)
- GNA14 (G protein subunit alpha 14)
- GNG13 (G protein subunit gamma 13)
- GNB2 (G protein subunit beta 2)
- ARRB1 (arrestin beta 1)
- GNAQ (G protein subunit alpha q)
- PORCN (porcupine O-acyltransferase)
- GNG8 (G protein subunit gamma 8)
- GNA11 (G protein subunit alpha 11)
- DVL2 (dishevelled segment polarity protein 2)
- FRZB (frizzled related protein)
- SFRP2 (secreted frizzled related protein 2)
